Gene list: GOBP_REGULATION_OF_NERVOUS_SYSTEM_DEVELOPMENT
Species: Mus musculus
Database: MSigDB 2026.2.Mm, GO biological process
Description: regulation of nervous system development
Exact source: GO:0051960

Members (563):
Abcc8, Ace, Ache, Actr2, Actr3, Adcy10, Adcyap1, Adgrl1, Adnp, Afdn, Agrn, Akap5, Akt1, Amigo1, Anapc2, Ankrd27, Anxa2, Apoe, App, Appl2, Arhgap32, Arhgap4, Arhgef2, Arrb2, Ascl1,
Ascl2, Asic2, Aspa, Aspm, Atf5, Atoh1, Atxn1, B2m, Bag1, Baiap2, Bcl11a, Bdnf, Bex1, Bhlhb9, Bhlhe40, Bhlhe41, Bin1, Bmal1, Bmp2, Bmp4, Bmp7, Bmpr1a, Bmpr2, Braf, Brinp1,
Camk2b, Caprin1, Caprin2, Cask, Cbln1, Cbln2, Ccl11, Ccr5, Cd24a, Cdh1, Cdh2, Cdh4, Cdk18, Cdk5, Cdkl3, Cdkl5, Cdkn2b, Cers2, Chd7, Chodl, Cit, Clcf1, Clcn2, Clec16a, Clstn1,
Clstn2, Clstn3, Cntf, Cntfr, Crabp2, Csf1r, Cst7, Ctdsp1, Ctnna1, Ctnnb1, Ctnnd2, Ctsc, Cttn, Cul7, Cux1, Cux2, Cx3cl1, Cx3cr1, Cxcl12, Cxcr4, Cyfip1, Cysltr1, Cysltr2, D130043K22Rik, Daam2,
Dab1, Dag1, Dbn1, Dct, Dcx, Dhx36, Dicer1, Dip2b, Disc1, Dixdc1, Dkk1, Dlg1, Dlg4, Dlg5, Dll1, Dll3, Dll4, Dlx1, Dlx2, Dmrta2, Dnajb11, Dnm1l, Dock4, Dock7, Dpysl5,
Draxin, Drd2, Drd3, Dscam, Dusp10, Dynlt1b, E2f1, Eef2k, Efna5, Efnb3, Egfr, Egr2, Eif2ak3, Eif2b2, Eif4g2, Elapor2, Ell3, Elmo2, Enpp2, Ep300, Epha4, Epha7, Ephb1, Ephb2, Ephb3,
Etv5, Ezh2, F2, Faim, Fas, Fbxo31, Fbxw8, Ferd3l, Fezf1, Fezf2, Fgf13, Fgf9, Fgfr3, Fig4, Flt1, Fmr1, Fn1, Foxg1, Fstl4, Fxn, Fxr1, Fxr2, Fzd3, Fzd4, Gbx1,
Gbx2, Gdi1, Gdpd2, Gfap, Gh, Ghrl, Gjc2, Gli3, Golga2, Golga4, Gorasp1, Gper1, Gpr37l1, Grid2, Grip1, Grm5, Gsk3b, Gsx2, Hap1, Hdac1, Hdac2, Hdac6, Helt, Hes1, Hes2,
Hes3, Hes5, Hes6, Hes7, Hey1, Hey2, Heyl, Hgf, Hif1a, Hltf, Hmga2, Hmgb2, Hook3, Hoxb3, Id1, Id2, Id4, Idh2, Ifng, Ifrd1, Igdcc4, Igf1, Il1b, Il1rap, Il1rapl1,
Il33, Il34, Il6, Il6st, Ilk, Iqsec1, Iqsec2, Islr, Islr2, Ist1, Itgax, Itpka, Jade2, Jam2, Jup, Kalrn, Kctd11, Kdm1a, Kdm4a, Kdr, Khdc3, Kif14, Kit, L1cam, Ldlr,
Lef1, Lgi4, Lhx2, Lif, Lig4, Limk1, Lin28a, Lingo1, Lpar3, Lpin1, Lrp1, Lrp2, Lrp4, Lrp8, Lrrc4b, Lrrc4c, Lrrn1, Lrrn3, Lrtm1, Lrtm2, Lta, Lyn, Macf1, Mag, Man2a1,
Map1b, Map2, Map2k1, Map2k2, Map3k13, Map6, Mapk8, Mapre3, Mapt, Marcks, Mbd1, Mbp, Mdga1, Mdk, Mecp2, Megf8, Mest, Met, Metrn, Mfn1, Mfn2, Mir124a-1, Mir124a-2, Mir124a-3, Mir219a-1,
Mir219a-2, Mir23a, Mme, Mt3, Mtmr2, Mtor, Mup20, Musk, Myb, Myc, Mycn, Myo5b, Myrf, Nap1l1, Ncmap, Ndel1, Nefl, Negr1, Neurl1a, Nf1, Nf2, Nfatc4, Ngf, Ngfr, Nin,
Nkx2-2, Nkx6-1, Nkx6-2, Nlgn1, Nlgn2, Nlgn3, Nog, Nos1, Notch1, Nptn, Nr1d1, Nr2e1, Nrdc, Nrg1, Nrp1, Nrxn1, Nsun5, Ntf3, Ntm, Ntn1, Ntrk2, Ntrk3, Numb, Numbl, Obsl1,
Olig2, Opa1, Opcml, Oprm1, Otp, Oxt, Oxtr, Pafah1b1, Pak1, Pak3, Pard3, Parp6, Pax6, Pcm1, Per2, Pias2, Picalm, Pik3r1, Pitx3, Plag1, Plxna3, Plxnb1, Plxnb2, Plxnb3, Plxnc1,
Plxnd1, Pou4f1, Pou4f2, Pparg, Ppp1cc, Ppp3ca, Prkca, Prkch, Prkci, Prl2c2, Prmt5, Prpf19, Prtg, Prune1, Psen1, Pten, Ptk2, Ptn, Ptpn13, Ptpra, Ptprd, Ptprf, Ptprs, Ptprz1, Qki,
Rab21, Rapgef2, Rara, Rarb, Rarg, Rassf10, Rela, Reln, Rest, Rgma, Rgs14, Rheb, Rhoa, Rlim, Rnd2, Rnf10, Rnf112, Rnf220, Rnf6, Robo1, Robo2, Rtn4, Rtn4r, Rufy3, Runx2,
Rxra, Rxrb, Rxrg, Ryk, S100a10, S100b, Sema3a, Sema3f, Sema3g, Sema4a, Sema4d, Sema4f, Sema5a, Sema6c, Sema6d, Sema7a, Serpine2, Serpinf1, Sgk1, Sgms1os1, Sh3glb1, Shank3, Shh, Shox2, Shtn1,
Sirt2, Ski, Skil, Slc25a12, Slc30a1, Slc7a5, Slit1, Slit2, Slitrk1, Slitrk2, Slitrk3, Slitrk4, Slitrk5, Slitrk6, Smarca4, Smarcd3, Smo, Smurf1, Snap91, Snw1, Sorl1, Sox10, Sox11, Sox2, Sox8,
Spart, Spen, Spint1, Srcin1, Srf, Srpx2, Srrt, Ss18l1, St8sia2, Star, Stau2, Stk11, Stk25, Syndig1, Syngap1, Synj1, Syt4, Tbc1d24, Tcf7l2, Tenm4, Tert, Tg, Tgfb1, Tgm2, Thbs2,
Thy1, Tiam1, Tle6, Tlr2, Tlx2, Tmem98, Tnf, Tnfrsf12a, Tnfrsf1b, Tnfrsf21, Tnik, Tnr, Tppp, Trak1, Trak2, Trem2, Trf, Trim11, Trim32, Trim46, Trp53, Trp73, Trpc5, Trpc6, Trpv2,
Tsc2, Tspo, Ttbk1, Twf2, Tymp, Ube2v2, Ufl1, Ulk1, Ulk2, Vax1, Vegfa, Vegfc, Vim, Vstm5, Wasf3, Wdr62, Wls, Wnt2, Wnt3, Wnt3a, Wnt5a, Wnt7a, Wnt7b, Xlr3b, Xlr4b,
Xrcc2, Xrcc4, Xrcc5, Xrcc6, Yap1, Ythdf2, Ywhah, Zeb2, Zfp335, Zfp365, Zfp488, Zfyve27, Zpr1
